Organism: Rattus norvegicus
Source: Gene Ontology annotations
Aspect: molecular function
Evidence codes: EXP inferred from experiment; IBA biological aspect of ancestor; IDA direct assay; IEA electronic annotation; ISO sequence orthology

Genes annotated directly (2):
- Msra (methionine sulfoxide reductase A): enables, IDA PMID:11311146; IDA PMID:12693988; EXP PMID:17907003; IEA; 2 more
- Txn2 (thioredoxin 2): contributes to, IDA PMID:18452709

GO term: peptide-methionine (S)-S-oxide reductase activity
Catalysis of the reaction: L-methionyl-[protein] + [thioredoxin]-disulfide + H2O = L-methionyl-(S)-S-oxide-[protein] + [thioredoxin]-dithiol.
Identifier: GO:0008113
Synonyms: methionine sulfoxide (protein) reductase activity; peptide-methionine-(S)-S-oxide reductase activity; protein-methionine-S-oxide reductase activity
Parent terms: is a oxidoreductase activity, acting on a sulfur group of donors, disulfide as acceptor; is a catalytic activity, acting on a protein
